Pathway: Regulation of cytoskeletal remodeling and cell spreading by IPP complex components
Species: Rattus norvegicus
Database: Reactome, Enrichment Map gene sets
Identifier: 10185569
Note: members projected from human orthologs

Genes (8):
Actn1 Arhgef6 Lims1 Parva Parvb Pxn Rsu1 Tesk1
